Organism: Rattus norvegicus
Source: Gene Ontology annotations
Aspect: molecular function
Evidence codes: IBA biological aspect of ancestor; IEA electronic annotation; ISO sequence orthology; ISS sequence or structural similarity

Genes annotated directly (6):
- Smyd2 (SET and MYND domain containing 2): enables, ISS; IBA; IEA; ISO
- Nsd1 (nuclear receptor binding SET domain protein 1): enables, IBA; IEA; ISO
- Nsd2 (nuclear receptor binding SET domain protein 2): enables, IBA; IEA; ISO
- Nsd3 (nuclear receptor binding SET domain protein 3): enables, IBA; IEA; ISO
- Prdm9 (PR/SET domain 9): enables, ISS; IBA; ISO
- Setd2: enables, IEA; ISO

Genes annotated directly: enables, ISO (4):
Ash1l, Setd3, Setd5, Setmar

Further genes annotated to more specific terms (2):
Smyd3 Smyd5

GO term: histone H3K36 methyltransferase activity
Catalysis of the reaction: S-adenosyl-L-methionine + histone H3 L-lysine (position 36) = S-adenosyl-L-homocysteine + histone H3 N6-methyl-L-lysine (position 36). This reaction is the addition of a methyl group to the lysine residue at position 36 of the histone H3 protein.
Identifier: GO:0046975
Synonyms: histone H3K36 methylase activity; histone lysine N-methyltransferase activity (H3-K36 specific); histone methylase activity (H3-K36 specific); histone methyltransferase activity (H3-K36 specific); histone-H3K36 methyltransferase activity
Parent terms: is a protein-lysine N-methyltransferase activity; is a histone H3 methyltransferase activity
Child terms with annotated genes: histone H3K36 dimethyltransferase activity (4); histone H3K36 trimethyltransferase activity (6)
